Organism: Mus musculus
Source: Enrichr library miRTarBase 2017
Set type: experimentally supported targets of a microRNA
Resource: http://mirtarbase.mbc.nctu.edu.tw/

Genes (50):
- Aqp7 (aquaporin 7)
- Bpnt1 (3'(2'), 5'-bisphosphate nucleotidase 1)
- C3ar1 (complement component 3a receptor 1)
- Ccdc127 (coiled-coil domain containing 127)
- Cst6 (cystatin E/M)
- Dhrs7b (dehydrogenase/reductase 7B)
- Ednra (endothelin receptor type A)
- Elfn1 (leucine rich repeat and fibronectin type III, extracellular 1)
- Eno2 (enolase 2, gamma neuronal)
- Fam133b (family with sequence similarity 133, member B)
- Gfpt1 (glutamine fructose-6-phosphate transaminase 1)
- Gng2 (guanine nucleotide binding protein (G protein), gamma 2)
- Kcnk6 (potassium inwardly-rectifying channel, subfamily K, member 6)
- Lifr (LIF receptor alpha)
- Lrrn4cl (LRRN4 C-terminal like)
- Med18 (mediator complex subunit 18)
- Mmachc (methylmalonic aciduria cblC type, with homocystinuria)
- Mmp25 (matrix metallopeptidase 25)
- Mrtfb (myocardin related transcription factor B)
- Mzt1 (mitotic spindle organizing protein 1)
- Oscp1 (organic solute carrier partner 1)
- Pafah1b2 (platelet-activating factor acetylhydrolase, isoform 1b, subunit 2)
- Pdxk (pyridoxal (pyridoxine, vitamin B6) kinase)
- Pex13 (peroxisomal biogenesis factor 13)
- Poglut3 (protein O-glucosyltransferase 3)
- Polr1b (polymerase (RNA) I polypeptide B)
- Ppm1k (protein phosphatase 1K (PP2C domain containing))
- Rbm11 (RNA binding motif protein 11)
- Rfxank (regulatory factor X-associated ankyrin-containing protein)
- Rinl (Ras and Rab interactor-like)
- Rtl1 (retrotransposon Gaglike 1)
- Sc5d (sterol-C5-desaturase)
- Senp5 (SUMO/sentrin specific peptidase 5)
- Sgms2 (sphingomyelin synthase 2)
- Siglece (sialic acid binding Ig-like lectin E)
- SLC35E2B
- Smad9 (SMAD family member 9)
- Smco1 (single-pass membrane protein with coiled-coil domains 1)
- Ston2 (stonin 2)
- Tbc1d24 (TBC1 domain family, member 24)
- Timmdc1 (translocase of inner mitochondrial membrane domain containing 1)
- Tnfsf15 (tumor necrosis factor (ligand) superfamily, member 15)
- Ttyh1 (tweety family member 1)
- Ubac1 (ubiquitin associated domain containing 1)
- Ube2j2 (ubiquitin-conjugating enzyme E2J 2)
- Utp15 (UTP15 small subunit processome component)
- Wipf2 (WAS/WASL interacting protein family, member 2)
- Zbtb2 (zinc finger and BTB domain containing 2)
- Zbtb44 (zinc finger and BTB domain containing 44)
- Zbtb8a (zinc finger and BTB domain containing 8a)

Gene set: mmu-miR-431-5p
